# ribonuclease inhibitor activity

Organism: Saccharomyces cerevisiae S288C
Source: Gene Ontology annotations
Aspect: molecular function
Evidence codes: IDA direct assay

Binds to and stops, prevents or reduces the activity of ribonuclease.

Genes annotated directly (2):
- NOP8 (Nop8p): enables, IDA (has input RRP6) PMID:21747919
- PAB1 (polyadenylate-binding protein): enables, IDA (has input CCR4) PMID:11889048

Identifier: GO:0008428
Synonyms: RNA nuclease inhibitor activity
Parent terms: is a nuclease inhibitor activity
